Organism: Homo sapiens
Source: Harmonizome dataset GeneRIF Biological Term Annotations
Set type: biological term
Association: gene-biological term associations from literature-supported statements describing functions of genes
Measurement: association by literature curation

Genes (189):
SLC6A4, MAOA, PTN, NFKBIA, KLF6, H19, ATR, HBB, SLC16A1, ABCC3, ITGB1, MAPK8IP3, NTRK1, TPT1, VGF, RBM15, FGF2, NPHS1, PTGS2, NGF, PTEN, CTNNB1, SIRT1, PTBP1, CALB2,
HSP90B1, VEGFA, DEFB104A, CXCL12, F5, HDAC8, CFTR, NR1I2, TNFRSF1A, PTGER3, PARK7, MIR203A, SLC4A1, MAPK14, TRPA1, CST3, SLC6A2, USP25, ZHX2, MIR451A, IRS1, FGF7, IFNG, SLC2A1, ITPK1,
TGFB1, PCA3, KRAS, XRCC5, CXCL11, ADRB2, TFPI, XRCC6, MIR320A, REG3A, TNFRSF1B, MIR148A, ERCC2, EGFR, CHRNA7, CCNE1, MIR152, GFER, CLCN5, CCN2, CAMP, MIR21, CDA, PTGER4P3, PIK3CA,
MIR195, BCL2L12, SSB, COL1A1, SERPINF1, ANXA2, APP, MKI67, FBN1, ENG, SLC5A5, YAP1, HMGN2P46, AKT1, SULF1, VKORC1, WNT3A, CXCR3, PRNP, RPS6KA3, ABCB1, PRKCA, TNF, FGL1, BRAF,
WT1, ADRB3, DPYD, SOX2, ABCC4, TNFSF12, IL1B, NFKB1, ITGB2, SERPINA5, L1CAM, KCNH1, SFN, TPMT, PIK3CG, GJA1, ABCC2, RHD, PDGFB, ETV6, ACAN, TERT, DAPK1, FGFR1, CD33,
AR, MIR22, SLC2A4, FOXO1, SLC3A2, STAT3, BMP2, MIR200C, HSP90AA2P, CCR6, ADGRL4, CREB1, MMP9, IL18, STMN1, PINX1, BCL2, RAB14, BIRC5, LPA, XBP1, CYP2C9, SLC16A4, GRM5, MEG3,
H2AX, TLR4, TP53, NCAM1, TAT, IL12A, MSH6, XRCC1, MIR126, PROM1, CRP, TNFSF11, IGF1R, SPAG9, FGFR2, SATB2, MAPT, LHCGR, TNK1, KCNMA1, ASIC2, S100A4, CD34, MAP3K8, CXCR4,
TNFSF10, ICOS, TLX1, TFE3, TBL1XR1, HSPA4, ALK, SLC1A1, TLR5, ABCA4, ELN, CACNA1C, MECOM, TNFRSF11B

Gene set: application
